# brain stem glioma

Organism: Rattus norvegicus
Source: Rat Genome Database disease ontology annotations
Evidence codes: ISO sequence orthology

A brain stem cancer that is characterized by mass lesion of the brainstem, associated cranial nerve nuclei and long tracts, has material basis in abnormally proliferating cells, derives from glial cells.

Genes annotated directly (2):
- Pax3 (paired box 3): ISO PMID:25330836
- Pdgfra (platelet derived growth factor receptor alpha): severity, ISO PMID:20197468

Further genes annotated to more specific terms (2):
Brip1 Nf1

Identifier: DOID:4202
Synonyms: brainstem neuroglial tumor
Parent terms: is a brain glioma; is a high grade glioma; is a brain stem cancer
Child terms with annotated genes: diffuse intrinsic pontine glioma (2)
